alternative mRNA splicing, via spliceosome
Rattus norvegicus, Gene Ontology annotations

The process of generating multiple mRNA molecules from a given set of exons by differential use of exons from the primary transcript(s) to form multiple mature mRNAs that vary in their exon composition.

Identifier: GO:0000380
Synonyms: alternative nuclear mRNA splicing, via spliceosome
Parent terms: is a mRNA splicing, via spliceosome
Aspect: biological process
Evidence codes: IBA biological aspect of ancestor; IDA direct assay; IEA electronic annotation; IMP mutant phenotype; ISO sequence orthology; ISS sequence or structural similarity

Genes annotated directly (16):
- Bclaf3 (BCLAF1 and THRAP3 family member 3): involved in, ISO
- Cdk13 (cyclin-dependent kinase 13): involved in, ISO
- Ddx17 (DEAD-box helicase 17): involved in, IBA; IEA; ISO
- Ddx43 (DEAD-box helicase 43): involved in, IEA
- Esrp1 (epithelial splicing regulatory protein 1): acts upstream of or within, ISO | involved in, IEA
- Esrp2 (epithelial splicing regulatory protein 2): acts upstream of or within, ISO | involved in, IEA
- Hnrnpm (heterogeneous nuclear ribonucleoprotein M): involved in, ISO
- LOC120099267 (polypyrimidine tract-binding protein 1-like): involved in, IDA PMID:12578833
- Pqbp1 (polyglutamine binding protein 1): involved in, ISS; IBA; ISO
- Rsrc1 (arginine and serine rich coiled-coil 1): acts upstream of or within, ISO | involved in, IEA; IBA
- Sfpq (splicing factor proline and glutamine rich): involved in, IBA; ISO
- Sfswap (splicing factor SWAP): acts upstream of or within, ISO | involved in, IBA
- Slu7 (spliceosome associated SLU7): involved in, IEA; ISO; ISS PMID:15181151
- Smptb (polypyrimidine tract-binding protein): involved in, IDA PMID:12578833
- Srsf1 (serine and arginine rich splicing factor 1): involved in, IMP PMID:23462647; ISO
- Srsf6 (serine and arginine rich splicing factor 6): involved in, ISS; IEA; ISO

Genes annotated directly: acts upstream of or within, ISO (5):
- Bcas2 (BCAS2, pre-mRNA processing factor)
- Celf4 (CUGBP, Elav-like family member 4)
- Hnrnpa1 (heterogeneous nuclear ribonucleoprotein A1)
- Mbnl1 (muscleblind-like splicing regulator 1)
- Rbfox2 (RNA binding fox-1 homolog 2)

Genes annotated directly: involved in, IBA (5):
- Hnrnpu (heterogeneous nuclear ribonucleoprotein U)
- Clasrp (CLK4-associating serine/arginine rich protein)
- Hnrnpul2 (heterogeneous nuclear ribonucleoprotein U-like 2)
- Puf60 (poly-U binding splicing factor 60)
- Hnrnpul1 (heterogeneous nuclear ribonucleoprotein U-like 1)

Genes annotated directly: involved in, IEA; ISO (4):
- Dhx9 (DExH-box helicase 9)
- Rbm17 (RNA binding motif protein 17)
- Ddx5 (DEAD-box helicase 5)
- Strap (serine/threonine kinase receptor associated protein)
